intrauterine
Homo sapiens, Harmonizome dataset GeneRIF Biological Term Annotations

Set type: biological term
Association: gene-biological term associations from literature-supported statements describing functions of genes
Measurement: association by literature curation

Genes (126):
- SLC2A3 (solute carrier family 2 member 3)
- HSD11B2 (hydroxysteroid 11-beta dehydrogenase 2)
- LEP (leptin)
- NR3C1 (nuclear receptor subfamily 3 group C member 1)
- MKI67 (marker of proliferation Ki-67)
- HTRA1 (HtrA serine peptidase 1)
- TNNI3 (troponin I3, cardiac type)
- DKK1 (dickkopf Wnt signaling pathway inhibitor 1)
- S100B (S100 calcium binding protein B)
- ADA (adenosine deaminase)
- PGM1 (phosphoglucomutase 1)
- PHLDA2 (pleckstrin homology like domain family A member 2)
- KISS1 (KiSS-1 metastasis suppressor)
- CPB2 (carboxypeptidase B2)
- GLI3 (GLI family zinc finger 3)
- PCNA (proliferating cell nuclear antigen)
- SLC38A2 (solute carrier family 38 member 2)
- TTR (transthyretin)
- PROS1 (protein S)
- EDN1 (endothelin 1)
- CD40 (CD40 molecule)
- TSFM (Ts translation elongation factor, mitochondrial)
- ADIPOQ (adiponectin, C1Q and collagen domain containing)
- TP53 (tumor protein p53)
- SLC2A1 (solute carrier family 2 member 1)
- RLN1 (relaxin 1)
- NGF (nerve growth factor)
- IGF1 (insulin like growth factor 1)
- MTOR (mechanistic target of rapamycin kinase)
- LGALS13 (galectin 13)
- KCNH2 (potassium voltage-gated channel subfamily H member 2)
- MMP9 (matrix metallopeptidase 9)
- VEGFA (vascular endothelial growth factor A)
- HMOX1 (heme oxygenase 1)
- BAX (BCL2 associated X, apoptosis regulator)
- SFTPD (surfactant protein D)
- ADAM17 (ADAM metallopeptidase domain 17)
- INHBA (inhibin subunit beta A)
- IL10 (interleukin 10)
- HLA-DRB4 (major histocompatibility complex, class II, DR beta 4)
- HOXA10 (homeobox A10)
- FUT2 (fucosyltransferase 2 (H blood group))
- SERPINE1 (serpin family E member 1)
- SCN5A (sodium voltage-gated channel alpha subunit 5)
- SST (somatostatin)
- MUC16 (mucin 16, cell surface associated)
- IGF1R (insulin like growth factor 1 receptor)
- CDKN1B (cyclin dependent kinase inhibitor 1B)
- TGFB1 (transforming growth factor beta 1)
- CYP17A1 (cytochrome P450 family 17 subfamily A member 1)
- IFNG (interferon gamma)
- POU1F1 (POU class 1 homeobox 1)
- SLC38A4 (solute carrier family 38 member 4)
- TNF (tumor necrosis factor)
- DNMT1 (DNA methyltransferase 1)
- NUCB2 (nucleobindin 2)
- ADM (adrenomedullin)
- F2 (coagulation factor II, thrombin)
- APOE (apolipoprotein E)
- MBL2 (mannose binding lectin 2)
- IGFBP1 (insulin like growth factor binding protein 1)
- ENG (endoglin)
- SLC38A1 (solute carrier family 38 member 1)
- FSTL3 (follistatin like 3)
- GATA1 (GATA binding protein 1)
- PGF (placental growth factor)
- FBXW8 (F-box and WD repeat domain containing 8)
- MTHFR (methylenetetrahydrofolate reductase)
- CUL4B (cullin 4B)
- TEK (TEK receptor tyrosine kinase)
- TNFRSF8 (TNF receptor superfamily member 8)
- CGB3 (chorionic gonadotropin subunit beta 3)
- PAPPA (pappalysin 1)
- PTX3 (pentraxin 3)
- ESR1 (estrogen receptor 1)
- KCNQ1 (potassium voltage-gated channel subfamily Q member 1)
- GH1 (growth hormone 1)
- PRF1 (perforin 1)
- CD209 (CD209 molecule)
- FAS (Fas cell surface death receptor)
- GHRL (ghrelin and obestatin prepropeptide)
- MEST (mesoderm specific transcript)
- VCAM1 (vascular cell adhesion molecule 1)
- NGFR (nerve growth factor receptor)
- TERC (telomerase RNA component)
- AR (androgen receptor)
- AHSP (alpha hemoglobin stabilizing protein)
- AGT (angiotensinogen)
- NPPA (natriuretic peptide A)
- HSD11B1 (hydroxysteroid 11-beta dehydrogenase 1)
- CDKN1C (cyclin dependent kinase inhibitor 1C)
- F8 (coagulation factor VIII)
- SLC27A4 (solute carrier family 27 member 4)
- PTGS2 (prostaglandin-endoperoxide synthase 2)
- RUNX1 (RUNX family transcription factor 1)
- ANXA5 (annexin A5)
- ADAM15 (ADAM metallopeptidase domain 15)
- HSPB1 (heat shock protein family B (small) member 1)
- TLR9 (toll like receptor 9)
- ANGPT1 (angiopoietin 1)
- CUL7 (cullin 7)
- CCL2 (C-C motif chemokine ligand 2)
- GHSR (growth hormone secretagogue receptor)
- MPO (myeloperoxidase)
- NPPB (natriuretic peptide B)
- EGF (epidermal growth factor)
- NIPBL (NIPBL cohesin loading factor)
- TIMP2 (TIMP metallopeptidase inhibitor 2)
- BCL2 (BCL2 apoptosis regulator)
- IGF2 (insulin like growth factor 2)
- IL6 (interleukin 6)
- SLC16A2 (solute carrier family 16 member 2)
- NTRK1 (neurotrophic receptor tyrosine kinase 1)
- FLT1 (fms related receptor tyrosine kinase 1)
- EGFL7 (EGF like domain multiple 7)
- SLC27A2 (solute carrier family 27 member 2)
- SHC1 (SHC adaptor protein 1)
- CST3 (cystatin C)
- NFE2L2 (NFE2 like bZIP transcription factor 2)
- CSH1 (chorionic somatomammotropin hormone 1)
- IGFBP3 (insulin like growth factor binding protein 3)
- HADHA (hydroxyacyl-CoA dehydrogenase trifunctional multienzyme complex subunit alpha)
- CXCL5 (C-X-C motif chemokine ligand 5)
- CRP (C-reactive protein)
- NOS3 (nitric oxide synthase 3)
- SLC6A6 (solute carrier family 6 member 6)
